Transcription factor: ato (atonal)
Organism: Drosophila melanogaster
Source: TFLink, small- and large-scale evidence

Targets (7):
ase, ato, dap, neur, sens, TkR86C, w
